Organism: Homo sapiens
Source: Harmonizome dataset COSMIC Cell Line Gene CNV Profiles
Set type: cell line
Association: gene-cell line associations by copy number variation of gene across cell lines
Measurement: copy number variation by microarray

Low copy number (2):
- ADAM6 (ADAM metallopeptidase domain 6 (pseudogene))
- FFAR3 (free fatty acid receptor 3)

Set: QIMR-WIL
disease: leukemia, myeloblastic (Cell Line Ontology, CLO_0008680)
